squalene monooxygenase activity
Saccharomyces cerevisiae S288C, Gene Ontology annotations

Catalysis of the reaction: H+ + NADPH + O2 + squalene = (S)-2,3-epoxysqualene + H2O + NADP+.

Identifier: GO:0004506
Synonyms: squalene,NADPH:oxygen oxidoreductase (2,3-epoxidizing) activity
Parent terms: is a oxidoreductase activity, acting on paired donors, with incorporation or reduction of molecular oxygen, reduced flavin or flavoprotein as one donor, and incorporation of one atom of oxygen
Aspect: molecular function
Evidence codes: EXP inferred from experiment; IBA biological aspect of ancestor; IDA direct assay; IEA electronic annotation; IMP mutant phenotype; RCA reviewed computational analysis

Genes annotated directly (1):
- ERG1 (squalene monooxygenase): enables, EXP PMID:1743514; IMP PMID:200835; IDA (part of ergosterol biosynthetic process; has input squalene; has output (S)-2,3-epoxysqualene) PMID:8358382; IDA PMID:9450962; 4 more
